GO term: B cell mediated immunity
Species: Bos taurus
Database: Gene Ontology annotations
Description: Any process involved with the carrying out of an immune response by a B cell, through, for instance, the production of antibodies or cytokines, or antigen presentation to T cells.
Identifier: GO:0019724
Synonyms: B lymphocyte mediated immune effector process; B lymphocyte mediated immunity; B-cell mediated immune effector process; B-cell mediated immunity; B-lymphocyte mediated immune effector process; B-lymphocyte mediated immunity
Parent terms: is a lymphocyte mediated immunity; is a adaptive immune response based on somatic recombination of immune receptors built from immunoglobulin superfamily domains
Child terms with annotated genes: immunoglobulin mediated immune response (32)
Aspect: biological process
Evidence codes: IEA electronic annotation

Genes annotated directly (3):
- TRAF3IP2 (TRAF3 interacting protein 2): involved in, IEA
- CD70 (CD70 molecule): involved in, IEA
- CD40 (CD40 molecule): involved in, IEA

Further genes annotated to more specific terms (31):
- A0A3Q1LKV0
- A0A3Q1LPG0
- A0A3Q1M3L6
- A0A3Q1M667
- BATF (basic leucine zipper ATF-like transcription factor)
- C1QA (complement C1q A chain)
- C1QB (complement C1q B chain)
- C1S (complement C1s)
- C2 (complement C2)
- C3 (complement C3)
- C4A (complement component 4A)
- C5 (complement C5)
- CARD9 (caspase recruitment domain family member 9)
- CD19 (CD19 molecule)
- CD81 (CD81 molecule)
- EXOSC3 (exosome component 3)
- FCER1G (Fc epsilon receptor Ig)
- FCGR1A (Fc gamma receptor Ia)
- FCGR2A (Fc fragment of IgG receptor IIa)
- FCGR2B (Fc gamma receptor IIb)
- FCGR3A (Fc fragment of IgG, low affinity IIIa, receptor (CD16a))
- G3MXG6
- G3N148
- G3N1H5
- LOC104968484 (immunoglobulin heavy variable 4-59)
- MSH2 (mutS homolog 2)
- NBN (nibrin)
- NFKBIZ (NFKB inhibitor zeta)
- RNF168 (ring finger protein 168)
- RNF8 (ring finger protein 8)
- ZP3 (zona pellucida glycoprotein 3)
